microRNA set: GGGGCUG
Species: Mus musculus
Database: miEAA, miRBase Seed family mature

microRNAs (2):
- mmu-miR-185-3p
- mmu-miR-7048-5p
